ursodiol
Homo sapiens, DrugCentral

Targets (4):
- CISD1 (CDGSH iron sulfur domain 1): pKi 5.95; unclassified
- NR1H4 (nuclear receptor subfamily 1 group H member 4): agonist; mechanism of action; nuclear hormone receptor
- AKR1C2 (aldo-keto reductase family 1 member C2): enzyme
- GPBAR1 (G protein-coupled bile acid receptor 1): pEC50 5.62; gpcr
